Organism: Homo sapiens
Source: Harmonizome dataset DisGeNET Gene-Disease Associations
Set type: disease
Association: gene-disease associations curated from genetic association studies
Measurement: genetic association by data aggregation from genome-wide association and other genetic association studies

Genes (14):
CCHCR1, IFNG, CRP, TNF, NBEAL1, SELENBP1, PLAT, ADM, IL6, ARSA, NR3C1, EPO, POMC, SHBG

Gene set: Hemodynamic Instability
Link: https://www.disgenet.org/browser/0/1/0/C0948268
